GO term: hemoglobin metabolic process
Species: Danio rerio
Database: Gene Ontology annotations
Description: The chemical reactions and pathways involving hemoglobin, including its uptake and utilization.
Identifier: GO:0020027
Synonyms: haemoglobin metabolic process; haemoglobin metabolism; hemoglobin metabolism
Parent terms: is a protein metabolic process
Child terms with annotated genes: hemoglobin biosynthetic process (9)
Aspect: biological process
Evidence codes: IGI genetic interaction; IMP mutant phenotype

Genes annotated directly (4):
- alas2 (5'-aminolevulinate synthase 2): acts upstream of or within, IMP PMID:19412178; IGI with ZFIN:ZDB-MRPHLNO-051205-1, ZFIN:ZDB-MRPHLNO-130731-2 PMID:23615448; IMP PMID:23615448
- glrx3 (glutaredoxin 3): acts upstream of or within, IGI with ZFIN:ZDB-MRPHLNO-051205-1, ZFIN:ZDB-MRPHLNO-130731-2 PMID:23615448; IMP PMID:23615448
- slc25a38a (solute carrier family 25 member 38a): acts upstream of or within, IGI with ZFIN:ZDB-MRPHLNO-110131-1, ZFIN:ZDB-MRPHLNO-110214-1 PMID:19412178
- slc25a38b (solute carrier family 25 member 38b): acts upstream of or within, IGI with ZFIN:ZDB-MRPHLNO-110131-1, ZFIN:ZDB-MRPHLNO-110214-1 PMID:19412178

Further genes annotated to more specific terms (6):
- bdh2 (3-hydroxybutyrate dehydrogenase 2)
- rpl10a (ribosomal protein L10a)
- slc11a2 (solute carrier family 11 member 2)
- slc40a1 (solute carrier family 40 member 1)
- tfa (transferrin-a)
- vap (vascular associated protein)
